Organism: Homo sapiens
Source: Rat Genome Database disease ontology annotations
Evidence codes: IAGP association of genotype and phenotype

Genes annotated directly (1):
- ZBTB11 (zinc finger and BTB domain containing 11): IAGP from ClinVar; IAGP from OMIM; IAGP from ClinVar PMID:25741868

Disease: autosomal recessive intellectual developmental disorder 69
An autosomal recessive intellectual developmental disorder that has material basis in homozygous mutation in the ZBTB11 gene on chromosome 3q12.
Identifier: DOID:0081230
Synonyms: mental retardation, autosomal recessive 69; MRT69; NEDMCB; neurodevelopmental disorder with progressive movement abnormalities, cognitive decline, and brain abnormalities; ZBTB11-RELATED CONDITION
Parent terms: is a autosomal recessive intellectual developmental disorder
